KRTAP6-1 (Homo sapiens): relations recorded in MSigDB transcription factor motif sets

KRTAP6-1 has its expression controlled by PAX4; POU3F2.